Gene set: MP:0008236 decreased susceptibility to neuronal excitotoxicity
Species: Mus musculus
Database: Enrichr library MGI Mammalian Phenotype 2017
Set type: genes associated with a phenotype

Genes (17):
Aifm1, Casp12, Casp6, CCL13, Dffa, Grin1, Grm2, Mapk10, Mapk8ip1, Nos1, Plg, Ppp1r9b, Ptgs2, Srr, Stat1, Surf1, Trpc5
